Organism: Drosophila melanogaster
Source: FlyBase phenotype annotations (phenotypic class, or the anatomical structure affected)

Genes whose perturbation gives this phenotype (2):
- ab (abrupt): ab<1D> PMID:7498790; ab<clu-1> PMID:7498790; ab<G5> PMID:7498790; 2 more
- rho (rhomboid): rho<5> PMID:2110920

Phenotype: muscle cell of abdominal 7 dorsal oblique muscle 3
Any muscle cell (FBbt:00005074) that is part of some abdominal 7 dorsal oblique muscle 3 (FBbt:00058725).
Identifier: FBbt:00000921
Synonyms: A7 DO3 cell
Parent terms: is a muscle cell of A1-7 dorsal oblique muscle 3; is a abdominal 7 dorsal oblique muscle cell; part of abdominal 7 dorsal oblique muscle 3
